Organism: Mus musculus
Source: Gene Ontology annotations
Aspect: biological process
Evidence codes: IBA biological aspect of ancestor; IDA direct assay; IEA electronic annotation; IGI genetic interaction; IMP mutant phenotype; ISA sequence alignment; ISO sequence orthology; ISS sequence or structural similarity; TAS traceable author statement

Genes annotated directly (34):
- Osgin1 (oxidative stress induced growth inhibitor 1): involved in, IBA; IEA; ISO
- Tgfb1 (transforming growth factor, beta 1): involved in, IDA PMID:12773577; IEA; ISO
- Bcl2 (B cell leukemia/lymphoma 2): acts upstream of or within, IMP (negatively regulates cell growth) PMID:12855558
- P3h1 (prolyl 3-hydroxylase 1): acts upstream of or within, IDA PMID:10951563
- Cgrrf1: involved in, IBA; ISO
- Slit2 (slit guidance ligand 2): involved in, IBA; IEA; ISO
- Tnk1 (tyrosine kinase, non-receptor, 1): involved in, IMP PMID:12789265
- Cdkn2a (cyclin dependent kinase inhibitor 2A): involved in, IMP PMID:12154087; ISO; IEA
- Gdf9 (growth differentiation factor 9): acts upstream of or within, IMP (negatively regulates cell growth) PMID:17641088
- Sesn2 (sestrin 2): involved in, IDA PMID:20203043
- Gas1 (growth arrest specific 1): involved in, IDA PMID:10996316
- Psrc1 (proline/serine-rich coiled-coil 1): involved in, IMP PMID:10618717
- Nme6 (NME/NM23 nucleoside diphosphate kinase 6): involved in, IBA; IEA; ISO
- Gm27000: involved in, IEA
- Hrg (histidine-rich glycoprotein): involved in, IDA PMID:22348394; ISO
- Sertad2 (SERTA domain containing 2): acts upstream of or within, ISA PMID:16098148
- Sesn1 (sestrin 1): involved in, IDA PMID:20203043
- Sertad3 (SERTA domain containing 3): acts upstream of or within, ISA PMID:16098148
- Mndal (myeloid nuclear differentiation antigen like): involved in, IMP PMID:19654412
- Sphk2 (sphingosine kinase 2): involved in, IDA PMID:16118219
- Gja1 (gap junction protein, alpha 1): involved in, IMP PMID:15181016; ISO; IEA
- Ei24 (etoposide induced 2.4 mRNA): acts upstream of or within, ISS PMID:10594026
- Stk11 (serine/threonine kinase 11): involved in, IDA PMID:11297520
- Rb1 (RB transcriptional corepressor 1): involved in, IDA PMID:8336704
- St7l (suppression of tumorigenicity 7-like): involved in, IDA PMID:16474848
- Eaf2 (ELL associated factor 2): acts upstream of or within, IMP (negatively regulates cell growth) PMID:17873910
- Serpine2 (serine (or cysteine) peptidase inhibitor, clade E, member 2): acts upstream of or within, IGI with F2 PMID:18398001
- Zmat3 (zinc finger matrin type 3): acts upstream of or within, TAS PMID:12135743
- Bbc3 (BCL2 binding component 3): acts upstream of or within, ISO PMID:11463391
- D7Ertd443e (DNA segment, Chr 7, ERATO Doi 443, expressed): involved in, IDA PMID:20843368
- Sertad1 (SERTA domain containing 1): acts upstream of or within, ISO PMID:16098148
- Cirbp (cold inducible RNA binding protein): acts upstream of or within, IMP PMID:9151692
- Dcstamp (dendrocyte expressed seven transmembrane protein): involved in, IDA PMID:17713547
- Tro (trophinin): acts upstream of or within, IDA PMID:11590179

Genes annotated directly: involved in, ISS; IEA; ISO (22):
Bmp10, Ccar2, Ccdc85b, Ccn3, Crlf3, Dact3, Dcbld2, Dcun1d3, Dnajb2, Fbp1, Hyal1, Hyal2, Inhba, Minar1, Mt3, Pml, Rack1, Rbbp7, Sh3bp4, Tgfb2, Trp53, Vgll4

Genes annotated directly: involved in, ISO; IEA (6):
- Adipor1 (adiponectin receptor 1)
- Cryab (crystallin, alpha B)
- Adipor2 (adiponectin receptor 2)
- Bdkrb1 (bradykinin receptor, beta 1)
- Ppard (peroxisome proliferator activator receptor delta)
- Nppa (natriuretic peptide type A)

Genes annotated directly: involved in, IEA; ISO (30):
- Cdkn2c (cyclin dependent kinase inhibitor 2C)
- Cyp27b1 (cytochrome P450, family 27, subfamily b, polypeptide 1)
- Gdf2 (growth differentiation factor 2)
- Hnf4a (hepatic nuclear factor 4, alpha)
- Cdkn1a (cyclin dependent kinase inhibitor 1A)
- Sfrp1 (secreted frizzled-related protein 1)
- Phb1 (prohibitin 1)
- Cdkn1b (cyclin dependent kinase inhibitor 1B)
- Bcl6 (B cell leukemia/lymphoma 6)
- Gng4 (guanine nucleotide binding protein (G protein), gamma 4)
- Smarca4 (SWI/SNF related, matrix associated, actin dependent regulator of chromatin, subfamily a, member 4)
- Bmpr2 (bone morphogenetic protein receptor type 2)
- Ppp1r9b (protein phosphatase 1, regulatory subunit 9B)
- Brca1 (breast cancer 1, early onset)
- Frzb (frizzled-related protein)
- Msx1 (msh homeobox 1)
- Acvrl1 (activin A receptor, type II-like 1)
- Rerg (RAS-like, estrogen-regulated, growth-inhibitor)
- Sox17 (SRY (sex determining region Y)-box 17)
- Slit3 (slit guidance ligand 3)
- Naif1 (nuclear apoptosis inducing factor 1)
- Smad4 (SMAD family member 4)
- Myl2 (myosin, light polypeptide 2, regulatory, cardiac, slow)
- Smad3 (SMAD family member 3)
- Rtn4 (reticulon 4)
- Sfrp2 (secreted frizzled-related protein 2)
- Cdkn2d (cyclin dependent kinase inhibitor 2D)
- Acvr1b (activin A receptor, type 1B)
- Tspyl2 (TSPY-like 2)
- Cdkn2aip (CDKN2A interacting protein)

Genes annotated directly: involved in, ISO (23):
Ip6k2, Grem1, Enpp1, Ptprj, Pparg, Fhl1, Nf2, Dab2, Ddx3x, Cgref1, Eno1, Ahsg, Hspa1b, Agt, Prdm4, Dab2ip, Trim40, Nppb, Cth, Smarca2, Adam15, Dnajc2, Rrad

Genes annotated directly: involved in, ISS; ISO (9):
Tchp Wt1 Zc3h12d Caprin2 Prdm11 Tmem196 Bst2 Hspa1a Ppt1

Further genes annotated to more specific terms (69):
Actr3, Akap1, Arhgap4, Atg16l1, Atg7, Bcl11a, Cav3, Ccr5, Cdh1, Cdhr2, Cdk5, Cdkl3, Cfl1, Cit, Ctdp1, D130043K22Rik, Dip2b, Draxin, Epha7, Fgf13, Foxp1, Fstl4, G6pd2, G6pdx, Gsk3a,
Hdac6, Ifrd1, Lats2, Mag, Map2, Mecp2, Nrp1, Ntn1, Ostn, Pak1, Pi16, Plxna3, Ppara, Pten, Ptprs, Rbm10, Rgma, Rgs2, Rgs4, Rnf6, Rtn4r, Ryk, Sema3a, Sema3f, Sema3g,
Sema4f, Sema5a, Sema6c, Sema6d, Slit1, Spag9, Spart, Stk3, Tnr, Tomm70a, Trim46, Ulk1, Ulk2, Wnt3, Wnt3a, Wnt5a, Ywhab, Yy1, Zfp418

GO term: negative regulation of cell growth
Any process that stops, prevents, or reduces the frequency, rate, extent or direction of cell growth.
Identifier: GO:0030308
Synonyms: down regulation of cell growth; down-regulation of cell growth; downregulation of cell growth
Parent terms: is a regulation of cell growth; is a negative regulation of growth; is a negative regulation of cellular process
Regulates: negatively regulates cell growth
Child terms with annotated genes: negative regulation of axon extension (37); negative regulation of collateral sprouting (10); negative regulation of sprouting of injured axon (3); negative regulation of unidimensional cell growth (1); negative regulation of cell growth involved in contact inhibition (5); negative regulation of cell growth involved in cardiac muscle cell development (16); negative regulation of dendrite extension (8)
